microRNA set: mir-5697
Organism: Homo sapiens
Source: miEAA, miRBase Family precursor

microRNAs (1):
- hsa-mir-5697
